# ZNF416 (zinc finger protein 416)

Organism: Homo sapiens
Source: ChEA3 tissue library, brain
Content: genes co-expressed with the factor in samples of this tissue

Co-expressed genes (300):
DMP1, AK4P4, ASS1P12, RP11-44F14.4, CICP26, ABCD3, AP000889.2, RP11-670N15.2, OR5H3P, FRG2IP, RP11-417N10.3, ZBTB26, RP11-767C4.1, XXBAC-BPG32J3.22, RP11-69A21.2, ALG1L6P, LLFOS-48D6.2, AWAT2, ARL5AP3, RP11-484D4.3, CTNNB1, TPI1, RP3-369A17.2, EIF4G2, PPIB,
HMGCS1, TMED7, ADCK1, AC018880.1, KDM6A, KDM3B, CICP5, TNKS2, BNIP3P5, TRIB2, CHIA, CRYGA, MIB1, MFSD1, CTD-2372A4.1, CAMK2D, AC016549.1, MEX3C, AP000641.1, SUB1, RP11-162P23.2, SEPTIN7, AAR2, TSPY15P, PTPRZ1,
KNOP1P3, ZNF436, RP11-568G11.4, CGGBP1, BZW1, RNF152P1, SCYL2, CEP170, MBTPS1, TSSK2, FABP7, BMPR1A, YWHAQ, RPL23AP68, USP9X, HSPA13, EYA4, SLC30A1, UCN3, CSRNP2, ADAR, AC016717.1, SLC1A3, YIPF3, MAN2B1,
SCARB2, ANKRD50, SNX14, HMGCL, CANX, AFF4, KLHDC8A, GRHL1, SOS2, MARK2P14, SHH, EPM2AIP1, RP11-654E17.2, FSD1, RPS2P39, XPR1, SEMA6A, STT3A, RP11-576C2.1, SACS, UBA1, ROBO1, TM9SF3, FGD4, ITPRID2,
ACOT1, ZNF292, MTCYBP21, EPRS1, RP11-1167A19.6, MTMR3, EXOC7, FARSA, COPB1, SEMA6D, TAOK1, IFNWP4, ARHGAP5, CD79A, SEL1L, RBAK, ADAMTS3, KRT8P48, PPP1R36, ZNF532, ELOVL2, SH3BP4, HBBP1, FBXO3, DAZL,
CHD9, UBB, CAP1, MYNN, AGPS, OR10J3, ROBO2, ATAD1, EIF4B, PRDX2P1, XPO1, CTNND1, CACHD1, TASOR, IPO8, PDGFC, POLR2B, RP11-93H12.3, TMBIM6, SDCBP, ETV5, ACTR3, C2orf66, MTCO1P17, C1GALT1P3,
RPL7P57, IPO7, MAGED2, IGSF3, ZMYM2, CALU, PTPRG, CSNK1A1, ARHGAP12, USP9YP28, NOSIP, ZUP1, SEC24A, FEM1B, ACSL4, XPNPEP1, SESN3, BIRC6, SP3, SYS1-DBNDD2, RP11-244K5.6, FAT1, ANKK1, SPRY4, PGAM4,
SEC24C, MIR9-1HG, IQGAP1, CBLL2, MAP3K1, MCRS1, LGALS3BP, KTN1, FLOT2, CCNB2P1, SIN3A, SOHLH2, COPG1, STYXL2, CPD, NDUFB8P2, FCF1P3, P4HA1, DOK3, ACACA, ETV4, SEC24B, H2AC6, IL4I1, AF196972.3,
ZMYM4, MAGED4B, LRRC3B, KRT18P63, CCDC87, STT3B, EDNRB, DDAH1, CFAP126, EEF1G, UBR4, PNPT1P2, WDR6, HCG4P5, SALL2, FAM110C, PTGFRN, FABP12, RNF180, CCDC93, FBXO30, UBC, TOP2B, RAP2A, HIPK3,
GSTM2, TP53BP1, KBTBD4, CICP14, H2BC5, HAT1, LAP3P2, RAB31, PARP14, RP11-887P2.3, TWF1, PAIP1, UBXN2B, SGPL1, FAM171B, CD164, COPA, HEG1, GYS1, KIFAP3, FNDC3B, NRAS, ACSL3, MUL1, CTD-2151A2.2,
STARD7, DDX6, EVC2, MAP3K8, RP11-107K17.2, TSPAN17, AC068134.10, CLIC4, TMTC2, RP5-1147A1.1, DDX3X, PSMB5, UBA6, LAPTM4A, DNAJC10, LAMC1, RP11-45J1.1, LARP4P, CRIM1, GNAI3, UBR5, LIFR, BCAR3, MYL6, H3C1,
PLRG1, DIP2B, RP11-355K23B.1, PGAP1, OSBP, SPAG9, TMEM181, GNG2, TRIM64, HAPSTR1, RP11-73M18.2, RIT2, TCL1B, IGDCC4, ZMPSTE24, FAM91A1, ALDOA, SEC31A, ATP13A3, SIGLEC30P, FEM1C, HEATR5A, RUFY3, ACLY, STARD4
